Set: PMC3410851 F9
Species: Homo sapiens
Database: Enrichr library PFOCR Pathways 2023
Study: PMC3410851
Set type: genes read from a pathway figure of a published paper
Resource: https://pfocr.wikipathways.org/

Genes (9):
- BMP4 (bone morphogenetic protein 4)
- FGF10 (fibroblast growth factor 10)
- FGFR2 (fibroblast growth factor receptor 2)
- SOX9 (SRY-box transcription factor 9)
- SPRY2 (sprouty RTK signaling antagonist 2)
- TBX4 (T-box transcription factor 4)
- TBX5 (T-box transcription factor 5)
- WNT2 (Wnt family member 2)
- WNT2B (Wnt family member 2B)
